Organism: Homo sapiens
Source: Enrichr library Rare Diseases AutoRIF Gene Lists
Set type: genes associated with a disease
Resource: https://amp.pharm.mssm.edu/geneshot/

Genes (36):
AP4M1, AP5Z1, ARX, CLMB, COX4I1, DDHD2, DYNC1H1, EPG5, FA2H, GAN, GCG, GINS2, GPT2, HP, IBA57, IRF8, KIF13B, KIF1A, KIT, MTOR, PRKCG, RAB18, RAB3GAP1, RAB3GAP2, REPIN1,
SLC2A1, SNX14, SPG11, SPG21, ST3GAL2, ST3GAL3, TBC1D20, TECPR2, WDR45, WWOX, ZFYVE26

Gene set: Spastic paraplegia epilepsy mental retardation
